Organism: Homo sapiens
Source: Harmonizome dataset GeneRIF Biological Term Annotations
Set type: biological term
Association: gene-biological term associations from literature-supported statements describing functions of genes
Measurement: association by literature curation

Genes (21):
- BCL3 (BCL3 transcription coactivator)
- DEFB4A (defensin beta 4A)
- ETS1 (ETS proto-oncogene 1, transcription factor)
- F3 (coagulation factor III, tissue factor)
- IL1B (interleukin 1 beta)
- IL6 (interleukin 6)
- IRF1 (interferon regulatory factor 1)
- JUND (JunD proto-oncogene, AP-1 transcription factor subunit)
- KPNA4 (karyopherin subunit alpha 4)
- LMX1B (LIM homeobox transcription factor 1 beta)
- LTB (lymphotoxin beta)
- MAPK8 (mitogen-activated protein kinase 8)
- MAPK9 (mitogen-activated protein kinase 9)
- NFKB1 (nuclear factor kappa B subunit 1)
- NFKBIA (NFKB inhibitor alpha)
- PLAU (plasminogen activator, urokinase)
- PRKCA (protein kinase C alpha)
- RELA (RELA proto-oncogene, NF-kB subunit)
- SERPINA1 (serpin family A member 1)
- STAT3 (signal transducer and activator of transcription 3)
- TNF (tumor necrosis factor)

Gene list: p50p65
